Trisomy 4
Homo sapiens, Harmonizome dataset DisGeNET Gene-Disease Associations

Link: https://www.disgenet.org/browser/0/1/0/C1519653
Set type: disease
Association: gene-disease associations curated from genetic association studies
Measurement: genetic association by data aggregation from genome-wide association and other genetic association studies

Genes (15):
- CD19 (CD19 molecule)
- CD33 (CD33 molecule)
- CEBPE (CCAAT enhancer binding protein epsilon)
- CSF3R (colony stimulating factor 3 receptor)
- ETV6 (ETS variant transcription factor 6)
- FANCB (FA complementation group B)
- IGH (immunoglobulin heavy locus)
- IL3 (interleukin 3)
- IL7 (interleukin 7)
- ITGB2 (integrin subunit beta 2)
- KIT (KIT proto-oncogene, receptor tyrosine kinase)
- MLLT10 (MLLT10 histone lysine methyltransferase DOT1L cofactor)
- MYC (MYC proto-oncogene, bHLH transcription factor)
- NCAM1 (neural cell adhesion molecule 1)
- TP53 (tumor protein p53)
